# GAAUUGU

Organism: Mus musculus
Source: miEAA, miRBase Seed family mature

microRNAs (1):
mmu-miR-219a-2-3p
